KLF16 (KLF transcription factor 16) (part 1 of 3)
Homo sapiens, TFLink, small- and large-scale evidence

Targets (7592):
SIRT1, NNT, SAMD10, ARHGAP22, THRB, PSMD6, CDCP2, OPA1, FNDC5, EMD, CENPU, ZC3H4, ABL1, NECAB3, PLRG1, MTHFD1, GSTO1, PNPLA7, TM9SF3, EGR1, MYO1A, ID3, PDRG1, ZNF160, GUCD1,
SLC25A37, AUP1, FAM216A, ZNF547, EFCAB10, SLC12A1, FAU, FCGRT, DUT, SEC24D, EXOSC9, SLC25A20, DCAF13, OSBPL1A, TPGS1, DOT1L, COX6B1, CARF, NAXD, VSIG10, TBC1D2B, ATG16L1, SNRPA, CYP4F12, WRAP53,
CFAP57, SLC25A33, DCAF16, MGAT1, PPP1R1C, ERBB3, STK16, IPO8, MAIP1, DNAJC28, VPS26C, MTERF1, SCRT1, XPOT, DNLZ, TCF19, PACSIN2, KPNA7, GMFB, BRPF1, MECR, LYL1, GLYCTK, IRF2BP1, TBKBP1,
EWSR1, CLSPN, LSG1, DPCD, SLC66A1, TMEM128, MS4A6A, CDK12, CIRBP, IER2, CEBPD, DUSP3, UBE2N, SDAD1, ELK1, RPL11, HMGB2, C5orf34, NDFIP2, ZSCAN21, RPL23A, SRSF1, EHD2, EIF2S3, CACNB1,
CPNE7, MLLT6, RPAP2, PRPF6, PARD6A, CDC20, CYP39A1, ZNF408, ZNF627, SIRAL2, NIF3L1, TPM4, FDXACB1, RHOB, DNASE1, CALB1, SLC71A3P, SET, SDCBP, FBXO38, TRMT10C, BCKDHA, KIF15, CUEDC2, IKZF4,
ACOT7, HSPA8, DIP2C-AS1, INTS10, RORC, FBN3, PLIN2, SLC30A1, SRSF6, KCNIP2, GTPBP1, SLC25A27, TAF10, BORCS7-ASMT, MED16, XBP1, TIPRL, SEC13, PTPRN2, CP, TMEM25, RPS21, PIGC, IBA57, GCK,
NR2F1, LAMC3, ZNF555, FTH1, CCNG2, TBX10, GTF2H1, SLC2A2, ELOVL1, VPS37D, KAT7, CCNA2, C19orf67, BLOC1S5, ZPR1, UBTD1, ETV4, CENPF, TXN2, OCC1, ARK2N, SRPRA, PHF8, LYSMD1, CCNJL,
LOC730098, RFESD, NDUFC1, TRAM1, SLC16A13, BARHL1, THUMPD3, ALDH2, CTSB, CREB1, METTL15, UBXN2B, GPATCH3, CS, TARS2, RPS6KA1, U2AF2, ZBTB17, POU4F1, PPIL6, PLPP1, VAMP3, BIRC5, OSBPL7, KANSL1L,
SH3BP2, FXN, DMWD, ACTMAP, TMEM182, OMA1, ZFPM1, LMF1, SLC14A2, RANBP3, PHETA1, OGDH, PDS5A, PCDHGA2, RGS5, AKR1C1, SACS, LEFTY1, RCC1L, ATP7B, TPRA1, CGB7, FKBP8, KCTD20, HPCAL1,
COL27A1, BANF1, TMX3, CASP2, ABCA1, ADD1, UBA1, DDIT3, ZG16B, TTPAL, MGAT4B, AP1G1, GRIN3B, SLC12A6, ANKRD13B, PRSS50, GPR137C, RFNG, PITRM1, ASAP3, NUP160, EEF1AKMT3, DYRK1A, PSMB5, ZFP28,
LEO1, SOX13, TMEM126A, SLC9D1, CHPT1, SLC16A6, JRK, OXCT1, SPRED1, SUGCT, TSPAN4, ORMDL1, TAF4, BMS1, CXorf58, TRIR, RPS6KB2, EIF4G1, RRBP1, FAH, ZNF468, PHF20, RHOA, SEMA6B, PRODH2,
PNKD, NBPF1, CHIC2, CAMK2B, HNF4A, PUS7L, TFIP11, CISH, TTLL13, C22orf46P, GSTO2, FKBP14, CIZ1, TMEM14B, FAT1, RPE, HMGXB3, C1QBP, CST9, SSUH2, WDPCP, GAS2L3, CDKN1B, P2RX4, GOT1,
RAB33B, ST20, HDAC5, IGHA2, GOLGA4, RHOT2, ZBTB4, CHI3L2, MXI1, SYTL1, DIMT1, COQ5, TRAIP, RFXANK, FIGN, CFL2, ATXN7, ELK4, DNAJC11, CHD8, CDK6, CNN2, LAPTM4A, RPP40, UBTF,
C11orf98, GNB1, SLC35E2A, DNAAF6, MIX23, RAB35, WDR73, TRAF7, GLRA2, SPOP, ORC4, IDH2, SDC1, ESF1, KCNRG, ZFP36L1, AGA, LRRC28, LEF1, DAGLA, KLHL17, RBMXL1, SOD1, PEX11B, TMEM102,
SRSF2, EIF4E2, RIOX1, PSMD7, MAD2L2, TMEM248, PDE8A, WDFY2, TST, TTC24, RPTOR, EIF4EBP2, CD164, CBX4, PLCXD1, POM121L2, GLB1L, EXOC3L4, ARL5B, NRSN2, KEL, BCL2L11, PYROXD2, ZNF282, ATXN1L,
GGA1, SKA2, ZFP91-CNTF, FKBP1A, PIERCE2, LMBR1, LATS2, MRPS10, HAPSTR1, CYBC1, SYMPK, CRACD, BRAT1, ANKRD20A3P, VASN, RBFOX3, ZNF180, SMDT1, DRG1, PAIP1, CFLAR, H2BC15, HNRNPM, VSIG1, CLPTM1L,
PPP1R10, SEMA4B, SYDE2, TXNDC5, H3C1, TUBGCP4, RUSF1, POLE2, KCNH2, CNPPD1, RNF185, PIGF, CUL4A, CCDC159, SERPINA1, BCAR3, MOSPD2, MAML3, CDIP1, MCM10, LSM8, TRPM7, APC2, MAGEB2, HMGXB4,
ADAM17, ACRBP, ISLR2, VGLL4, LSM10, PRSS48, CBS, CCDC126, UGGT2, RNF14, ARHGAP32, TEX9, KRTAP3-1, ATP1B2, NDUFC2, USP7, LRRD1, KPNA1, CDCA8, TXNRD2, POLD4, ABTB2, USPL1, ICE2, KCNC4,
SLX4IP, SYCE2, GAR1, OSMR, CTCFL, DNHD1, SLC39A6, CCDC127, HDAC2, MRPL9, CNTROB, MASTL, PSMG2, KMT2B, ABHD14A-ACY1, NOMO3, MYO19, ZNF687, MIXL1, CYGB, SVIL, RECQL5, FXYD6, TCAF2C, RANBP1,
PRSS27, FAAP24, TM4SF1, NDUFA13, ACSL4, UGT2B4, CRAT, AZI2, CAPS2, STXBP2, FAM3C, MTFR1, ITPR1, PUS10, FAM219B, PARD6B, TSSC4, MEF2C, PCDHGB5, ACOT13, BNIP3L, NUDT6, MRPL3, PGAP2, INTS4,
ACTR8, DENND4B, DTD2, RILP, POMT1, MRPS34, LRRC46, SEPTIN9, PPP1R9A, UGT2B10, GINM1, SNX5, PDCD7, ZNF626, MTCL1, CUTC, INO80B-WBP1, ATPAF1, STAT3, HOOK3, NOTCH2NLA, P4HB, GOLGA2, ZSCAN26, TDRD7,
PORCN, PLK1, PSCA, MAN2A2, MARCHF8, P3H3, GID4, GADD45A, TPRKB, RPL37A, DDX21, RNF168, BCR, DHFR2, RAP1GAP, CPN2, KIRREL2, VRK1, CDC42EP4, IGF2BP3, FAM167A, HARS1, ZHX1-C8orf76, PAK1, HSP90AA1,
WNT2B, USP54, CHUK, ARGLU1, EFNB3, SPHK2, PSMF1, EIF2A, DIAPH1, TINAGL1, MRPS18C, CREBRF, ERGIC1, THAP4, DDIT4, CELA2A, PHYHIPL, MFN2, WHRN, RHOBTB3, BBS1, MB, PIERCE1, GRM1, KCTD18,
SLC17A2, WDR59, TESMIN, ATG2A, ATAT1, SMCO4, DHX35, METTL9, TIMM29, DYNLT3, NKX2-1, ROCK2, H2AC20, AHCYL2, MRPL38, SIRPA, C17orf75, TNFAIP3, WDR82, KYNU, DST, OPLAH, PHB2, NUDT5, BORCS8,
NICN1, EDC4, RPS8, CEBPG, ZDHHC20, KMT5B, FMO5, ALDH1L1, PIAS4, YIPF3, PINX1, PLBD2, PDGFA, COA7, PNPO, C11orf24, SLC25A23, ZNF256, SHQ1, ZBTB49, CLIC1, SUMF1, TAL1, RFC3, MAML2,
SPOUT1, SIN3B, TNFRSF21, DR1, THOC5, ATL3, PTRH1, COQ6, HSD17B6, MTCH1, ZKSCAN2, SYT14, OXNAD1, CABP1, ZNF844, ASTL, SLC25A11, RPS16, CYREN, ELAC2, BBX, USP47, FAM237A, H2BC14, PEX14,
SSBP4, LGMN, DLL1, ZNF821, ESRRA, RAB32, HAUS8, CHFR, CTSD, SLC25A26, KRABD3, RNF141, WNK1, DICER1, CLPP, A1BG, TUBA1C, ZNF337, APOL1, RPS17, HHEX, WDR4, PJVK, UBR5, TRMT44,
STAT1, MSMP, LYAR, EMC1, TPM1, OST4, KLHL12, THAP8, EVI5, BCAM, PLGRKT, MRPL12, CCNT2, CACYBP, NXF1, CDK13, DCLRE1B, ARPC4, SDHA, PEX2, MAP4K5, ZNF697, AKAP13, ITGB2, NMRAL1,
GIT1, ARG2, UBR3, RUBCN, LACTB2, NEK9, FBXO22, GLDC, ECSIT, TSPAN33, MTFR1L, TRAK2, AGO3, PFKFB4, VANGL1, BRD3OS, HNRNPH1, PAAF1, HNMT, RABL6, CAND1, HIVEP3, UNC45A, PCSK1, IPO13,
RETSAT, SEC22C, RAB11B, UGT2A3, MYO18B, ALG1, C20orf96, RBM48, KIAA0825, PXN, TMED1, TMEM41B, RAPGEF1, AMER3, DHX34, CD320, PWP2, SDK2, CLCN6, PCDH9, ZNF521, SRP72, NAPG, ANO6, KRR1,
GPX4, ELMOD2, ZNF276, LRRC41, TTC4, SMIM5, ZNF764, MFAP4, RBBP5, TBCB, SAP18, PLAAT5, MCOLN3, PRELID1, DENND2B, ACTN4, AQP10, PRTG, ZNF516, HK1, ARFIP1, SLC19A1, EFEMP1, PHACTR2, HES1,
SASS6, HHATL, YWHAE, TCERG1, WASHC4, CIAO1, C6orf120, ARTN, TRNAU1AP, ATOH8, RNF26, CA5B, TUBGCP3, ARF4, CCDC7, RAB11A, SENP3, PROS1, AARS2, HPN, COL8A1, PPP6R3, GPS1, ALG3, PPP1R14B,
SUPT7L, HMOX1, SMARCA2, VIP, NABP2, GINS3, SUPT5H, VAMP4, ALB, DSTYK, SYT17, AMBRA1, ADGRF3, PDGFD, RASL10B, TGFBI, CARMIL2, SYS1-DBNDD2, MANSC1, LRSAM1, TXNL4B, STX10, C21orf58, ATP2C1, STMN3,
DENND5A, MRPL30, HSPH1, NR2F6, NUDT9, RMI2, CD2BP2, TJAP1, YKT6, PPT1, CISD1, SPACA3, PIGK, CLNS1A, ADHFE1, GLUL, ARRDC2, DACT3, PPP2R3B, GDNF, FANCA, PDCD11, ATG12, AREL1, ZNF678,
NEMF, GRIA2, ARL2, RNF145, LHFPL4, TMED10, RAB11FIP1, SCFD1, APLF, REXO5, DCTN1, SMIM19, ARVCF, DHODH, ANGEL1, POU2F2, PYROXD1, SGSM2, GNS, HACD3, IMPACT, NAA50, RABL2A, DPP9, PRMT3,
RBM23, OTUD7B, DTNA, MKRN2, PSMA7, SRD5A1, MTCH2, ANKFY1, PAK2, IVNS1ABP, DIP2B, OLFM2, CSAD, SHKBP1, PKN3, STX17, SOD2, UBALD1, SPRED3, CHMP1A, CD8A, TMEM150B, LRRC47, SCAPER, RAB3IP,
SEC14L1, RPS6KA3, PSENEN, DHX8, GYPB, ACBD4, SLC12A9, E2F6, DCAF11, SPOPL, FNDC11, AIDA, ZNF879, YWHAQ, CHCHD7, MTF1, DONSON, RUNDC1, BIRC7, DNAI7, GPX2, BRWD3, NCSTN, SNRPB2, PI16,
ZCCHC18, SMPD4, SAP30BP, EVL, RNH1, PTMA, ADPRHL1, MYBL2, C1orf159, YES1, AGXT, KEAP1, WDR74, METTL26, RBBP6, INTS12, CLPTM1, USP8, RPF1, MLF2, BCL7B, JDP2, FANCI, SPATS2, BIRC2,
CHCHD5, PCDHGA11, CTNNAL1, RPS6, GTF3C1, UCKL1, C1QL4, INPP5K, KLB, FAM171A2, NAB2, ZNF786, DCTN5, SPTB, ZNHIT2, TKT, ACSL3, COL4A2, IRAK4, CNOT8, YBEY, FAAH, UBL5, RFC4, USHBP1,
TMEM11, NKIRAS2, STX2, KLHDC9, PCNX1, COTL1, TAF6, RBSN, ETV5, DYNC2H1, ZSWIM4, CHD9, USP11, DHRS1, FOSL1, EFL1, RBM8A, BRMS1, SLC25A13, TCF7, SCN1B, SCGN, LASP1, CZIB, GSX1,
CPAMD8, RC3H2, INO80, HIF1AN, NBAS, EXOC3L1, XPO1, C19orf47, DIS3L2, CWF19L2, CFAP96, SPRR2D, AK1, ZNF526, TNFSF4, AKAP9, CNOT6, POGZ, OGA, PAK4, GYPA, APBB2, MED24, ETV2, ASB6,
ATG101, KCNIP3, TAPT1, MOB4, DNMT3A, PUSL1, AGFG1, ABHD14A, LRG1, KLF3, SULT6B1, BCL2L12, DOK4, ARFGAP3, TTC3, ACAT1, ZNG1F, MSRB2, MAP3K8, FKBP5, SENP1, ZGRF1, JAM3, LZIC, NETO2,
TACC3, DTX4, CFAP69, CCDC57, UNK, CYP20A1, RNF7, TGFA, VIRMA, USP37, SART3, COPS8, EEFSEC, SIPA1L1, CASS4, DNAJC16, MAPK13, MIEN1, GPR157, SS18L1, TIMM22, FBXO31, AP3M2, WIPF2, RPUSD4,
HNRNPUL2-BSCL2, TGOLN2, ZMYM6, SLC50A1, SAYSD1, VDAC2, INTS11, GPER1, GOLGA8A, CCZ1B, MELK, PTPRN, MRPL44, ZBTB10, ZNF780B, MEA1, TFPT, PGGT1B, DISC1, SOX8, LSM14A, MEF2D, CXXC1, NEU1, SLC25A3,
SLC39A13, EI24, PCNA, SNAP23, UBA5, ZNF57, DENND2C, TRIM11, TTF1, AMBP, FTL, TM7SF3, EEF1AKMT4-ECE2, NUP133, HSPB2, SMAP2, HAAO, FSIP2, NADK, LMTK3, GEMIN2, B4GALT3, CRYM, MRPL49, MED14,
NEK4, RBM45, EIF6, SNUPN, UBE2Z, EPS8, FAM78B, KMT2A, EIF3G, LGR5, COASY, CD226, VIL1, ZNF646, RTCB, GNB1L, ASH1L, METTL18, SLC35D4, MATR3, GFM1, POLR3H, RFFL, RBIS, ZNF417,
S100PBP, STEAP2, SPTBN1, IGLV1-47, STARD9, FOXA3, HRCT1, DDIAS, RFXAP, ZFP62, TNS3, PLSCR1, FRYL, NUDT16, ITGA9, PDZD7, PNPT1, SLC7A6, ARID4B, ZC3H7A, USP9X, RO60, FBXO27, BACH2, SLIRP,
TIMCC, HERC1, ZNF83, ASF1A, EIF2B5, MRPS11, SAXO2, OTUD3, TPD52L1, DHX33, RWDD3, XKR8, GNAI3, FSCN1, RFC5, MTMR4, RELB, ZFP36, SLC43A2, C1QTNF1, PDHB, KIFC1, CHRNA7, PRKCD, TRA2A,
GABARAP, ATM, MOB3C, UBIAD1, AMOTL2, SHLD2, ANKRD53, ANKRD13C-DT, GRIK4, ZNF444, ZNF286A, PRIM1, TCEA1, CCDC24, SLC27A2, ZKSCAN3, RAD1, TDG, GGA2, SOS2, CC2D1B, ZNF500, FITM2, TRMU, MTAP,
PDIA3, FAM135B, QRICH1, DUS1L, ATL2, FOS, CYB561A3, SWI5, RBMX, TLE5, PNCK, CHRNA4, ZNF655, ABRAXAS2, SNRNP70, ZNF507, FAM162B, PITPNM1, GPD1L, ALDH3A2, IMPA1, PPIL3, SNAPC3, NEK3, AFP,
NEBL, HPX, CCDC136, SYNJ1, COMMD5, LIN54, PHYH, TMCC3, HPRT1, COX5A, HNRNPUL2, ALKBH4, CDK17, KDM6B, ZNF23, TEX264, FANCG, TMEM52, CCDC163, CSTA, SMURF2, TRMT61B, WFDC3, CCDC192, GANC,
WDHD1, DNAJC27, SHPK, EXOC2, IGLV11-55, ERLIN2, CUL5, CSGALNACT2, CPS1, SLC51A, VWA5A, NOD1, TEPSIN, BBS5, VPS36, HUS1, GMPPB, B4GALT4, RPS28, FN3K, APOC3, PPHLN1, GSTK1, NUMA1, TOM1,
TRIM15, FUS, NLRC4, PRH1, CSTB, WAC, PEBP1, ZNF431, STT3A, SH3TC1, SLC71A1, SNU13, SYNM, HNRNPDL, CDKN1A, EMC3, CASKIN2, KLF13, MTRES1, RABEP1, PTRH2, API5, PKIG, XPNPEP1, AHCY,
NR2F2, MYOM3, RTN3, RNF111, POLG, NDUFB5, DYNC1LI1, STAG3, PFKM, TMEM167B, DLL4, PSMC2, PPP6R1, C18orf32, IQCE, CNKSR3, TXNL4A, KIAA0319L, RMDN3, PCCA, GOLGA3, CMAS, CENPS-CORT, ANKRD39, RNF43,
MARCHF9, GNAQ, SFRP5, NUCLEOLIN, SLC7A5, TMEM147, IER3, NQO2, NUDT19, MASP1, PFAS, NGFR, TTLL12, NOL6, USP15, TSR2, VMP1, PRDX3, BABAM1, ASS1, PPP1R7, TP53, PPP2R5C, PAK6, LONP1,
KLC2, SLC37A2, SFI1, RPL17, PCDHGA10, EGLN2, NR1D2, ARL14EP, LRATD1, PIGH, CCDC66, SCAMP5, HEATR5A, EFCAB11, ZNF202, ESYT3, WSB2, DEDD2, SSTR5, ABCC4, CGRRF1, CNOT11, TMEM106C, RMDN2, MERTK,
RPL12, ONECUT1, ST6GALNAC2, TSR3, BCAT1, SLC36A1, CFAP43, B3GLCT, SOST, PVRIG, NSA2, SPINK4, DECR1, NR1H2, NDUFAF1, SRP9, JADE2, BIN1, NSFL1C, RGS9, NRN1L, PPCDC, CNNM4, SPAG17, FBXW8,
LRRC75B, PELI3, ADGRG6, ENOSF1, ENTR1, PRDX6, SLC25A12, IFT74, GUCY1A2, PCED1B, SSX2IP, LSM14B, TENT4B, TMEM141, NMNAT3, SH3GLB1, CRELD2, GBX2, HDDC2, SPRED2, ACACA, PCGF5, HOXA5, LTBR, HS3ST3A1,
KMT5A, HS1BP3, TMCC1, COQ9, RPRD1A, SLC26A6, DAP3, APOO, HOXC10, IL23A, MSRB1, SLC6A19, RUNX1T1, STX16-NPEPL1, TEDC1, RNPEPL1, HOXB5, GUSB, PDF, TBC1D16, PRKACA, STAT6, MTPAP, GLI4, TNRC6C,
MBTPS1, TRIP13, DOP1A, CALCOCO1, ADAMTSL5, RPLP2, SLC35F5, ZBTB40, SATB2, PEDS1-UBE2V1, NET1, CCT6B, HSD11B1L, ZNF878, DEF6, LPXN, CTDSP2, NUCKS1, ERG28, PEX5L, RLN3, KLHL42, HIBADH, PIK3R3, BRI3,
ENDOV, SDK1, BCL11B, MTMR2, CCND3, LSM5, ABR, NLE1, SMARCD3, KDM2A, SLC4A5, ITGA10, POFUT1, CIB1, TIGD1, SOAT1, DIDO1, RHOT1, SCN4A, FAM178B, MTBP, PANK2, MCL1, GLI1, CASP9,
TANGO6, UBE2A, BPNT1, RPUSD1, NEK2, DSCAML1, VAPA, SUDS3, RPS7, ALG10B, GOT2, AFMID, ACCS, L3HYPDH, SARDH, NSUN4, LMF2, RAB4A, SAMD13, STAG2, ILF3, C5orf22, UBXN2A, LRRC42, ITGB5,
SLC6A12, LILRA2, ZNF790, KLF7, PTBP3, ZNF385A, AHI1, BBOX1, DNAJC24, NUDCD2, PSPH, C6orf52, ARHGAP11B, DPYSL3, RWDD4, AJAP1, FAM135A, EIF5A2, AZIN1, EP400, THADA, SKP1, HEATR1, NSUN5, EML6,
SGK3, PHLDA1, UBE2I, KIF18B, APC, PLAGL1, PRRT1, NSMF, TOP6BL, LGI4, LPCAT4, OGFOD3, TOMM6, PNRC1, UBE2E1, DNAJC8, RNMT, PAFAH2, SAE1, RASSF7, CCDC146, AATF, PLAU, CNTNAP2, TRAPPC1,
RABGGTA, APTX, YPEL2, UBQLN2, EFCAB7, TGFBR3, PSME3, DDAH2, MZT1, VAC14, CXCL2, MRPL58, GAPDH, ADNP, MED23, FUBP1, ASF1B, USP34, MYDGF, MZT2A, EXOSC4, RBM3, EPOR, PRKD2, PARK7,
ZNF641, DAPK3, ADH5, CDKL3, MED4, SOX6, ZNF91, SFN, RBX1, KDM1A, LDLRAP1, PLEKHO2, VAV2, POM121, TMEM39B, RFT1, ZFR, G6PC3, ZFTA, ZMPSTE24, TGFBR3L, SPACA9, SH2B1, ATP6V0A2, PIGU,
THNSL1, HJV, MCU, SURF4, TLE1, YPEL1, SLC9A1, ANKZF1, SCMH1, SGK1, SARAF, POU6F2, PCBD2, ZNF581, KANSL2, DCAF4, MICU1, PITX3, PSMC4, ING4, PGRMC2, CLGN, TMEM18, MARCHF6, NCAPH2,
GCAT, SLC9A8, B4GALT6, GOLPH3, CABIN1, CAB39, FLT3LG, ECH1, CHKA, RAD51C, TMEM41A, EFTUD2, UBA2, ENTPD6, ATG14, DLD, NBPF19, TMA16, WDR93, CCT4, SLC38A4, ZNF280D, RRM2B, TAS2R14, METTL3,
GPHRB, CCDC134, HOMER2, STON2, MAP3K12, RAB11FIP4, PYCR3, SH2D5, PPIH, JSRP1, CRIPAK, STEAP1, AARS1, MGA, COQ8B, PPOX, CPSF6, TMEM82, MRPS15, ABHD12, FAM20A, FPGT, ZNF689, PRKCA, SLC38A2,
SMIM26, ANKS1A, NLRP1, RPA2, VCF1, HMGN1, PSRC1, DLC1, PRRC2C, ACOX3, ZNF213, CDS2, SLC38A9, SPMIP4, ETHE1, PTGES3L, TCP11L2, ZDHHC2, RAB8A, FKBP3, MRPS12, ROM1, ZNF329, TGS1, ASXL1,
CCDC69, ABHD8, CDCA2, PIP4K2C, GRM2, USP10, HAGH, DSC2, ELL2, R3HCC1L, DTX1, PDLIM5, RIPK1, BECN1, CCZ1, QTRT2, QSOX1, IL34, CDC16, IPO4, PABIR1, KLHDC8A, TK1, ATP6V1G1, POP4,
RNPS1, N4BP2, ZNF165, CYBRD1, USP20, CYB561D1, HNRNPH3, ZNF461, SLC38A10, ETNK1, ABHD18, ABCD1, CDC73, SPATA2L, DCLK1, ZNF26, EIF3D, HOXC5, HMGN3, STYXL1, KYAT1, ICAM3, ATP8B1, TNRC6B, NFRKB,
SLC25A28, CNOT1, SMG5, ARSB, ZSCAN31, HEY2, NCDN, ANAPC16, MYLK, ZNF589, SLC71A2, DNAJB2, PYCR1, SLC25A39, MAGI1, XPC, LDLR, POLA1, TATDN2, USP21, TMCO1, DET1, FAM219A, GPN2, PLAG1,
NONO, TRAPPC2, STXBP5L, CHORDC1, SLC52A3, RCAN1, RPL21, ZNF211, FLNA, CFL1, SAMTOR, SH3GLB2, RMND1, TAF13, DOCK4, PPP3R1, MORC4, ZNF451, RPS4X, ZNF571, HDLBP, CHMP6, LAMTOR5, ARV1, PLA2G4D,
PEDS1, CABLES2, MIDEAS, UCK1, ARPC3, DNER, CHEK1, BSG, LMNB1, ACTB, HINT3, ZNF836, GTPBP3, HCRTR1, STX12, ASMTL, CA2, DHRS2, ZNF766, FAM241A, PKLR, UTP20, IDI1, SIAE, CFAP54,
GPR162, METTL6, HIRA, DEAF1, RNF166, SMPD1, DENND6B, SDC2, OTULIN, UGDH, C4orf36, ZNF71, CERS5, ZNF354A, RPL18, SH3YL1, RPGR, UTP25, DYRK3, EXD3, NGLY1, DCUN1D5, WARS1, BLMH, FAM120B,
ZNF783, TTLL5, GGNBP2, HARS2, APLP2, MRPS26, DUSP15, RIPK4, RBPJ, GLTPD2, XPO6, LRRIQ3, EIF4A2, NECAP1, FGD6, BPHL, CNOT6L, SLC38A12, PUM1, ADRA2A, FARSA, ZNF133, DRAP1, DUS3L, GTPBP8,
RPL8, ATG4D, CDH23, NFE2L2, CSMD1, GPR39, TEX38, UBE2M, ACTR6, RNF103, CNPY4, MTNAP1, KDELR1, LIN7B, ZNF709, MRPL18, EIPR1, DGAT2, ZKSCAN4, LTBP2, DHTKD1, CENPE, TGIF1, CISD3, ANKMY1,
BTF3L4, TNIP1, TBPL1, CFAP161, PROSER3, HAPLN1, SYT5, RND2, MON2, ZNF532, FAM117A, SERPINB9, LFNG, ZNF572, EDC3, SMARCA4, RABIF, LOC102723971, COG5, PRPF3, GOLM2, PPM1N, HSD3B7, E4F1, KLHDC2,
HELLS, TXNRD3, PRKAA1, ZNF25, TMEM179, MRPS28, SNX30, ZNF621, CKAP5, PANX1, SEL1L3, CANX, MRTO4, GPNMB, PRC1, RNF8, SACK1H, RPH3A, ZNF622, CCDC175, SMC3, IQCH, ATG13, MLLT1, HSD17B2,
TSPYL2, FAAP20, KIFC2, MPC1, PPP4R3B, EXD1, APOB, MGST2, MARS2, ARL4D, CAPZB, TMEM131L, NYAP1, SLMAP, SAPCD2, KRTAP5-5, PLA2G15, FGD4, CFAP46, WTAP, ACADM, ABHD13, NOL7, STRA6, PSMD10,
ZC3H13, MZT2B, GRB7, MRPS6, TOE1, KARS1, CRYZ, KDM6A, KDM3A, YBX3, EML3, CCN2, STIP1, FSD1, SLC6A6, ITGA3, DEK, ZNF140, SYT7, WRNIP1, TTC13, SPAG7, FDXR, ARPC1B, EXOC7,
AHCYL1, DNAJB1, OCRL, TRIM67, TXNDC15, WHAMM, PHB1, PDE4D, HDIP1, SLC8A2, SLC25A51, CUX1, CTDSPL, ZIM2, HELQ, HROB, STK38, ANKRD11, TMEM198, H2AX, TADA1, ZNF343, ACTR3C, ZNF407, COPS6,
ISY1, COXFA4, CPLX2, HAUS1, CIRSR, ARHGAP25, UTP15, RABL2B, VPS9D1, NBPF9, ZNF253, COLGALT1, TTC34, SLC48A1, ZNF510, TCTN1, EMB, GRHPR, EEF2, KMT2C, PDE4A, PIP4P1, RAB23, ALDOC, CABLES1,
TMEM250, PLCB1, ARMC8, PALM3, TMEM243, ANGPTL8, NAA30, BTBD1, OSGEP, PSMB3, LAPTM4B, HS3ST3B1, ZNF638, NEIL3, LIMS1, GTF3C3, SORBS1, NDUFAB1, NSUN3, CPNE8, DCXR, SETD6, ZNFX1, EXTL3, CLEC16A,
FOXO6, MKNK1, BMF, KRT77, RNASET2, ARHGDIA, DOC2A, NADK2, CAB39L, ERICH1, IPO5, SEC11A, IMMT, HSF2BP, APOOL, UTP4, MYC, TUBA1A, PMF1, ZNF274, REEP5, ELAPOR1, ZSCAN12, NR1H3, ERFE,
SETDB1, DMXL2, RAB7A, SH2D3C, ZNF846, C1GALT1C1L, CDK1, CCDC124, GOLGA1, CBX8, RNF4, ANKRD13D, TICRR, TRIM6, LPIN3, BNIP1, USP32, TMEM203, POMP, ASB3, LTBP1, SEPTIN10, HSPBP1, RBM4B, IGKV6D-41,
METAP1, MRPL27, RBM15, RPL28, KCNT1, DGKE, DDX59, PELI1, EIF3E, ERRFI1, NFAT5, IGSF9, ECE1, ZNRF3, SEPTIN5, MRPS23, ZFAND4, FEM1B, SH3PXD2A, USP44, C9orf43, ALG12, FNBP1, DZIP3, POP1,
MDH2, CORO7-PAM16, IL1R1, EHBP1L1, N4BP2L1, CDC42BPA, SLC9A5, CORO1A, ZNF770, TMEM63B, SLC39A4, GLOD4, FAM107B, AMN1, GFI1, CFAP74, ARFRP1, TCAF1, DNAJB11, GSKIP, GRAMD2B, TNFRSF14, ADAP2, ERVK3-1, ABCD3,
RING1, RHBDD2, PPL, PHKG2, COL1A1, GAA, UBE2F, CDK5, LGALS3BP, ATR, CCT8, CYLD, ARHGEF1, WDR43, PTTG1, ZNF181, PLSCR2, IFI6, SPEF1, STK38L, ACVR1B, RIT1, LARGE1, KIF20B, DPP8,
MDM4, POLR2H, LARP1B, IL17RD, WASHC2A, CATSPERD, SAT1, NDUFAF6, SF3A3, PRCC, OPRM1, MNT, PPP2R5A, CCND1, ZNF12, DEPP1, TIMM23B, ID1, ZNF668, TIMM9, AK4, PRR3, THAP10, RPS29, SPHK1,
KIAA0586, UBR1, MC5R, USP22, CLUL1, FDX2, PURG, ZNF529, HAX1, MAP2K5, BUB1, PARP6, ZSCAN30, FRS3, POLG2, PSAT1, ZNF564, WDFY1, ZNF182, NOP2, GTPBP2, BAMBI, SLC30A5, SPACA5, IRS1,
SLC19A2, GALNT12, LRP6, TTC21B, ZNF319, CLASRP, TNNT2, ZNF248, MYO18A, TRA2B, TMEM45B, COPZ1, AGO1, MRPL33, NDUFB3, RSRC1, TTC19, TOMM5, PRLHR, PKM, TBC1D8, BATF2, RRP1B, NOB1, CDCA5,
CALD1, MGAT2, MTLN, HIVEP1, CNP, FABP1, POLR2C, SOCS2, SAAL1, RMP64, DUSP22, UBE2L3, TRIM13, DNM2, CLIC2, RASSF2, ETS2, UBC, BUD31, CEP15, ZNF320, USF3, MICAL3, ZNF701, ESCO1,
SLC17A9, SIAH2, CNTRL, LZTS3, MTRFR, HEATR4, FASTKD5, STAG1, ASAH1, PRRC2B, COX16, SPAG9, KDM5D, ZNF696, PKP2, CTNNB1, ACADSB, RAD9B, ZNF558, PHLPP1, ERF, DCTN2, YIF1B, KPNA2, NOL11,
CIAO3, PNPLA2, TACO1, NT5C, CT62, TUT7, FKBP2, CSNK1D, AIMP2, ID2, MTF2, TMEM69, RTBDN, GATA1, H2BC5, ICA1, HSPA1B, AQP8, BRSK1, ANAPC10, CDKL1, ZNF28, SULT2A1, AGPAT3, CHLSN,
ACBD3, TEF, RGS2, GOLGB1, RPS24, CEP68, OSCP1, BUD13, SBNO1, STRADB, RP9, ZNF771, SLC26A11, ICAM5, WHR1, TRAJ23, ITGAE, AP3B1, CENPQ, MORC3, LRWD1, TIGD4, CHTF18, IDH3B, ATP2A2,
RBFOX2, GDF5, GSN, NBPF12, CKLF-CMTM1, TSTD2, RHBDF1, UPP2, FAM131B, COA4, RELT, SLC35H1, CENPW, PPP1R3E, NUP58, STK17B, ABT1, DNAAF8, CACNB4, AFG2A, SEMA3B, ZNF519, MAT2A, RC3H1, TYW1,
NKAIN1, NUCB2, CCDC106, ITGA7, ATP5PB, CINP, CRACR2B, SLC25A1, PCYT2, SCAND3, KIAA0232, MRPL53, BRAP, EIF5A, EBF4, TK2, TMEM255A, R3HCC1, ZNF518A, DALRD3, SFR1, RPL15, PAXBP1, TPD52L2, HMMR,
MAPK8IP3, SIX5, RNF207, SHARPIN, SPNS1, SLC35G2, SEMA6A, EME2, TBCD, TBX20, TRIM69, ISG20, LDAF1, AMD1, ODR4, ZNF669, NUB1, ZNRF2, EEF2K, KLHDC10, TM9SF1, RPL7, NASP, LARP7, WWP2,
DIXDC1, MRAS, TRAPPC10, KHNYN, HERPUD1, PRICKLE1, VRK2, EIF2B4, NTPCR, CLINT1, AMPH, IER3IP1, VASP, ZSWIM6, YIPF6, PPP1R14A, TMEM38A, B4GALNT1, LARP6, KCNK12, FBRS, MRPS33, AP4B1, PICALM, SLC11A2
